Phenotype: normal protein localization to kinetochore during meiotic metaphase I
Species: Schizosaccharomyces pombe
Database: PomBase single-locus phenotype annotations
Description: A cell phenotype in which the localization of a protein to the kinetochore of a chromosome is normal (i.e. indistinguishable from wild type) during metaphase of meiosis I.
Identifier: FYPO:0007661
Synonyms: normal protein localisation to kinetochore during meiotic metaphase I; normal protein localization to kinetochore during meiosis I metaphase
Parent terms: is a normal protein localization to kinetochore during meiosis I

Genes whose perturbation gives this phenotype (1):
- bub1 (protein kinase Bub1): bub1(1-585) (partial_amino_acid_deletion, Not assayed or wild type, microscopy) PMID:16360688; bub1(1-826) (partial_amino_acid_deletion, Not assayed or wild type, microscopy) PMID:16360688; bub1(1-179) (partial_amino_acid_deletion, Not assayed or wild type, microscopy) PMID:16360688
